Aggressive Reaction
Homo sapiens, Harmonizome dataset DisGeNET Gene-Phenotype Associations

Link: https://www.disgenet.org/browser/0/1/0/C1457883
Set type: phenotype
Association: gene-phenotype associations curated from genetic association studies
Measurement: genetic association by data aggregation from genome-wide association and other genetic association studies

Genes (9):
CALCR CAST HLA-DRB1 MAPK3 NR3C1 NSD2 SMUG1 TIMP1 TIMP2
